Organism: Xenopus tropicalis
Source: Gene Ontology annotations
Aspect: molecular function
Evidence codes: IBA biological aspect of ancestor; IEA electronic annotation

Genes annotated directly (1):
- oprd1 (opioid receptor delta 1): enables, IEA; IBA

GO term: G protein-coupled enkephalin receptor activity
Combining with an enkephalin, and transmitting the signal across the membrane by activating an associated G-protein. A enkephalin is a pentapeptide (Tyr-Gly-Gly-Phe-Met or Tyr-Gly-Gly-Phe-Leu) involved in regulating nociception in the body.
Identifier: GO:0038046
Parent terms: is a G protein-coupled opioid receptor activity; is a G protein-coupled peptide receptor activity
